# 3'-UTR-mediated mRNA stabilization

Organism: Macaca mulatta
Source: Gene Ontology annotations
Aspect: biological process
Evidence codes: IBA biological aspect of ancestor; IEA electronic annotation

An mRNA stabilization process in which one or more RNA-binding proteins associate with the 3'-untranslated region (UTR) of an mRNA.

Genes annotated directly (2):
- ELAVL4 (ELAV like RNA binding protein 4): involved in, IEA; IBA
- ELAVL1 (ELAV like RNA binding protein 1): involved in, IBA; IEA

Genes annotated directly: involved in, IEA (8):
MYD88, TARDBP, MAPKAPK2, ADARB2, TIRAP, ANGEL2, RBM47, ZFP36

Genes annotated directly: involved in, IBA (4):
A0A1D5RGM0, BOLL, DAZL, LOC100271729

Identifier: GO:0070935
Synonyms: 3'-untranslated region-mediated mRNA stabilization
Parent terms: is a mRNA stabilization
